# 19555670-Table1b

Organism: Homo sapiens
Source: Harmonizome dataset GeneSigDB Published Gene Signatures
Set type: PubMedID
Association: gene-PubMedID associations by PubMedID of publication reporting gene signature
Measurement: association by data aggregation

Genes (29):
- RGS3 (regulator of G protein signaling 3)
- SRSF7 (serine and arginine rich splicing factor 7)
- NCLN (nicalin)
- CCL3L1 (C-C motif chemokine ligand 3 like 1)
- PALM2AKAP2 (PALM2 and AKAP2 fusion)
- TSKU (tsukushi, small leucine rich proteoglycan)
- NCOA3 (nuclear receptor coactivator 3)
- DLG3 (discs large MAGUK scaffold protein 3)
- TRAF3IP3 (TRAF3 interacting protein 3)
- MCL1 (MCL1 apoptosis regulator, BCL2 family member)
- CCL4 (C-C motif chemokine ligand 4)
- TNS3 (tensin 3)
- SRSF1 (serine and arginine rich splicing factor 1)
- MYC (MYC proto-oncogene, bHLH transcription factor)
- MAP3K12 (mitogen-activated protein kinase kinase kinase 12)
- TNFRSF17 (TNF receptor superfamily member 17)
- SEC23IP (SEC23 interacting protein)
- SP100 (SP100 nuclear body protein)
- LPCAT4 (lysophosphatidylcholine acyltransferase 4)
- DCTD (dCMP deaminase)
- CTPS1 (CTP synthase 1)
- BCLAF1 (BCL2 associated transcription factor 1)
- MALT1 (MALT1 paracaspase)
- TRIO (trio Rho guanine nucleotide exchange factor)
- FGFR2 (fibroblast growth factor receptor 2)
- CD48 (CD48 molecule)
- SRSF3 (serine and arginine rich splicing factor 3)
- SRSF2 (serine and arginine rich splicing factor 2)
- LY9 (lymphocyte antigen 9)

Study: PMID:19555670
Link: http://genesigdb.org/genesigdb/signaturedetail.jsp?signatureId=19555670-Table1b
